Organism: Danio rerio
Source: ZFIN single-gene phenotypes, by affected structure or process (part 6 of 15)
Aspect: zebrafish anatomy
Further genes annotated only to more specific terms: 4075

Genes whose perturbation gives this phenotype, continued:
- gsx2: (decreased amount) gsx2<y691/y691> ZDB-PUB-221004-5
- uba5: (decreased mobility) AB + MO1-uba5 ZDB-PUB-160823-7; (decreased amount) uba5<mnu12/mnu12> (TU) ZDB-PUB-231204-11; (decreased amount) uba5<mnu11/mnu11> (TU) ZDB-PUB-231204-11; 5 more
- unm_m237: (immobile) unm_m237<m237> (AB) ZDB-PUB-970210-3
- ifnlr1 (interferon lambda receptor 1): (increased amount) AB + MO3-ifnlr1 ZDB-PUB-180223-33; (decreased amount) AB + MO3-ifnlr1 ZDB-PUB-211231-8
- cyfip2: (circling) cyfip2<ta229f/ta229f> ZDB-PUB-970210-34; (movement quality) cyfip2<ta229f/ta229f> ZDB-PUB-970210-36; (anterior-posterior axis decreased length) cyfip2<sa1556/sa1556> (TL) ZDB-PUB-120207-1; 10 more
- rps3a: (dead) rps3a<hi1290Tg/hi1290Tg> ZDB-PUB-140531-7; (decreased size) rps3a<hi1290Tg/+> (AB/TU) ZDB-PUB-090106-5; (viability) rps3a<hi1290Tg/hi1290Tg> ZDB-PUB-040708-1; 2 more
- unm_tp94g: (viability) unm_tp94g<tp94g/tp94g> ZDB-PUB-970210-34; (decreased mobility) unm_tp94g<tp94g/tp94g> ZDB-PUB-970210-34
- zfp36l2: (decreased amount) WT + MO1-zfp36l2 ZDB-PUB-240207-1
- ziz: (decreased length) ziz<tf4d/tf4d> ZDB-PUB-060503-2; (viability) ziz<tf4d/tf4d> ZDB-PUB-970210-9; (decreased length) ziz<tf4d/tf4d> ZDB-PUB-970210-9; 3 more
- afp4: (decreased length) WT + MO2-afp4 + MO3-afp4 ZDB-PUB-140712-4; (dead) WT + MO2-afp4 + MO3-afp4 ZDB-PUB-140712-4; (decreased length) WT + MO3-afp4 ZDB-PUB-140712-4; 1 more
- lrba: (anterior-posterior axis decreased length) WT + MO2-lrba + MO4-tp53 ZDB-PUB-180331-4; (anterior-posterior axis decreased length) WT + MO3-lrba + MO4-tp53 ZDB-PUB-180331-4
- fbxo3: (decreased amount) fbxo3<ihb1224/ihb1224> ZDB-PUB-200830-8; (decreased amount) fbxo3<ihb0703/ihb0703> ZDB-PUB-200830-8
- pip4k2aa: (morphology) WT + MO2-pip4k2aa ZDB-PUB-130412-2; (morphology) WT + MO2-pip4k2aa + MO4-tp53 ZDB-PUB-130412-2; (decreased amount) WT + MO2-pip4k2aa ZDB-PUB-170214-197; 2 more
- washc5: (decreased amount) washc5<zf3379/zf3379> ZDB-PUB-200518-12; (dead) washc5<zf3379/zf3379> ZDB-PUB-200518-12; (decreased amount) washc5<zf3379/+> ZDB-PUB-200518-12; 2 more
- rpl36: (decreased size) rpl36<hi1807Tg/+> (AB/TU) ZDB-PUB-090106-5; (quality) rpl36<hi1807Tg> ZDB-PUB-060503-2
- snx10a: (decreased length) WT + MO2-snx10a ZDB-PUB-110817-6
- szl (sizzled): (wholly ventralized) szl<tm305/tm305> ZDB-PUB-970210-8; (wholly ventralized) szl<tz209/tz209> ZDB-PUB-970210-8; (wholly ventralized) szl<rk1/rk1> ZDB-PUB-060503-2; 3 more
- rps7: (semi-viable) rps7<hi1034bTg/hi1034bTg> ZDB-PUB-140531-7; (has fewer parts of type nucleate erythrocyte) rps7<hi1034bTg/hi1034bTg> ZDB-PUB-140531-7; (autophagy increased occurrence) rps7<hi1034bTg/hi1034bTg> ZDB-PUB-140531-7; 6 more
- sertad4: (decreased amount) WT + CRISPR1-sertad4 + CRISPR2-sertad4 + CRISPR3-sertad4 ZDB-PUB-201028-10; (decreased amount) WT + MO1-sertad4 ZDB-PUB-201028-10; (decreased length) WT + MO1-sertad4 ZDB-PUB-201028-10
- hif1al (hypoxia inducible factor 1 subunit alpha, like): (increased amount) hif1al<mi600/mi600> ZDB-PUB-160115-4; (increased amount) WT + MO3-hif1al ZDB-PUB-160115-4; (decreased amount) hif1al<mi600/mi600> ZDB-PUB-160115-4; 4 more
- usp5: (decreased size) AB + MO1-usp5 ZDB-PUB-100105-30
- tuba8l2: (decreased amount) AB + MO1-tuba8l2 ZDB-PUB-240311-8; (alpha-tubulin acetylation decreased process quality) AB + MO1-tuba8l2 ZDB-PUB-240311-8; (thigmotaxis decreased process quality) AB + MO1-tuba8l2 ZDB-PUB-240311-8; 2 more
- smarcc1a (SWI/SNF related BAF chromatin remodeling complex subunit C1a): (decreased amount) smarcc1a<sk29/sk29> ZDB-PUB-230422-49; (decreased length) smarcc1a<sk29/sk29> ZDB-PUB-230422-49
- kif1b: (lethal (sensu genetics)) kif1b<st43/st43> ZDB-PUB-090616-36
- mpc1: (increased amount) TU + MO1-mpc1 ZDB-PUB-170412-6; (triglyceride decreased amount) TU + MO1-mpc1 ZDB-PUB-170412-6; (curved) TU + MO1-mpc1 ZDB-PUB-170412-6
- flot2a: (anterior-posterior axis decreased length) AB + MO3-flot2a ZDB-PUB-170223-1; (decreased amount) AB + MO3-flot2a ZDB-PUB-170223-1; (decreased amount) AB + MO4-flot2a ZDB-PUB-170223-1
- gpr22a: (decreased length) WT + MO1-gpr22a + MO4-tp53 ZDB-PUB-141022-1
- col6a2: (refractivity) WT + MO1-col6a2 ZDB-PUB-150913-3; (decreased pigmentation) WT + MO1-col6a2 ZDB-PUB-150913-3; (decreased length) WT + MO1-col6a2 ZDB-PUB-150913-3; 1 more
- hmga2: (decreased amount) TU + MO4-hmga2 ZDB-PUB-210922-35
- mcm7: (decreased amount) WT + MO1-mcm7 ZDB-PUB-181018-8; (bent) mcm7<hi3074Tg> ZDB-PUB-060503-2; (shape) mcm7<hi3074Tg> ZDB-PUB-060503-2
- stc1l: (edematous) stc1l<mi610/mi610> ZDB-PUB-210428-15; (edematous) stc1l<mi611/mi611> ZDB-PUB-210428-15; (increased amount) stc1l<mi610/mi610> ZDB-PUB-210428-15; 6 more
- dhx33: (decreased life span) dhx33<sz1/sz1> ZDB-PUB-160908-1; (decreased amount) dhx33<sz1/sz1> ZDB-PUB-160908-1
- ncapg (non-SMC condensin I complex, subunit G): (ploidy) ncapg<s105/s105> (TL) ZDB-PUB-090716-9; (lethal (sensu genetics)) WT + MO1-ncapg ZDB-PUB-090716-9
- nkx2-3: (decreased length) nkx2.3<bj2/bj2> (TU) ZDB-PUB-231201-6
- synm: (decreased amount) AB + MO1-synm ZDB-PUB-201007-3
- comp: (decreased amount) comp<zf3751/zf3751> (KOLN) ZDB-PUB-221202-1; (decreased amount) comp<zf3751/+> (KOLN) ZDB-PUB-221202-1
- otx1: (unbalanced) otx1<tud37Gt/tud37Gt> (AB/TL) ZDB-PUB-131219-1; (anterior-posterior axis bent) otx1<tud37Gt/tud37Gt> (AB) ZDB-PUB-150618-1
- srk: (lymphoid progenitor cell increased amount) srk<dz101/+>; cz2Tg/cz2Tg (WIK) ZDB-PUB-090616-53; (lymphocyte increased amount) srk<dz101/+>; cz2Tg/cz2Tg (WIK) ZDB-PUB-090616-53; (lymphocyte neoplastic, malignant) srk<dz101/+>; cz2Tg/cz2Tg (WIK) ZDB-PUB-090616-53
- foxj1a: (circling) TU + MO3-foxj1a ZDB-PUB-090319-5; (bent) TU + MO3-foxj1a ZDB-PUB-090319-5; (posterior region decreased distribution) WT + MO2-foxj1a ZDB-PUB-150904-15; 2 more
- nudcd2: (increased amount) TU + MO1-nudcd2 ZDB-PUB-210905-2
- rassf8b (Ras association domain family member 8b): (curved ventral) sd2Tg; y1Tg + MO1-rassf8b + MO2-rassf8b ZDB-PUB-050818-2
- prpf3: (curled) prpf3<hi2791Tg/hi2791Tg> (TL) ZDB-PUB-080622-3; (decreased size) prpf3<hi2791Tg/hi2791Tg> (TL) ZDB-PUB-080622-3; (color) prpf3<hi2791Tg/hi2791Tg> (TL) ZDB-PUB-080622-3
- cep290 (centrosomal protein 290): (sterile) cep290<fh297/fh297> ZDB-PUB-190411-9; (absent) cep290<fb208/fb208> (AB/TU) ZDB-PUB-210623-4; (absent) AB/TU + MO1-cep290 ZDB-PUB-210623-4; 8 more
- slc25a17: (dioleoyl phosphatidylglycerol decreased amount) WT + MO2-slc25a17 ZDB-PUB-190613-5; (hexadecanoate ester decreased amount) WT + MO2-slc25a17 ZDB-PUB-190613-5; (decreased amount) WT + MO2-slc25a17 ZDB-PUB-190613-5; 5 more
- atrx: (dead) atrx<zdf36/zdf36> (AB) ZDB-PUB-190411-8; (decreased life span) atrx<zdf36/zdf36> (AB) ZDB-PUB-190411-8; (curved) atrx<zdf36/zdf36> (AB) ZDB-PUB-190411-8
- abcd4: (decreased length) abcd4<wk1/wk1> ZDB-PUB-190523-2
- as3mt: (decreased amount) AB + MO1-as3mt ZDB-PUB-201002-190
- dpy19l1l (dpy-19-like 1, like (H. sapiens)): (bent) dpy19l1l<hi1073Tg> ZDB-PUB-060503-2; (bent) dpy19l1l<hi2727Tg> ZDB-PUB-060503-2
- coro1a: (movement quality) WT + MO1-coro1a ZDB-PUB-120510-20; (pigmented) WT + MO1-coro1a ZDB-PUB-120510-20
- spop: (decreased size) WT + MO2-spop ZDB-PUB-150917-5; (decreased size) WT + MO1-spop ZDB-PUB-150917-5
- draxina: (dead) WT + MO1-draxina ZDB-PUB-120125-37; (dead) WT + MO2-draxina ZDB-PUB-120125-37
- clic5b: (increased amount) AB/TL + MO1-clic5b ZDB-PUB-231018-54; (curved ventral) AB/TL + MO1-clic5b ZDB-PUB-231018-54; (curved ventral) AB/TL + MO2-clic5b ZDB-PUB-231018-54; 2 more
- hoxd4a: (decreased amount) WT + MO1-hoxd4a ZDB-PUB-200422-148; (decreased amount) hoxd4a<zf3363/zf3363> ZDB-PUB-200422-148
- lef1: (decreased length) lef1<zd11/zd11> ZDB-PUB-170825-4; (decreased size) WT + MO1-lef1 ZDB-PUB-051019-12; (decreased pigmentation) WT + MO1-lef1 ZDB-PUB-051019-12
- scn1lab: (decreased size) scn1lab<sa16474/sa16474> ZDB-PUB-180118-2; (viability) scn1lab<sa16474/sa16474> ZDB-PUB-180118-2; (low brightness) TL + MO1-scn1lab ZDB-PUB-100525-7; 12 more
- utp3: (absent) utp3<zju8/zju8> ZDB-PUB-190219-8
- bcs: (curved ventral) bcs<m620> (AB) ZDB-PUB-990105-3; (shape) bcs<m620> (AB) ZDB-PUB-060503-2
- vhl: (increased amount) vhl<hu2117/hu2117>; y1Tg ZDB-PUB-190618-5; (increased amount) vhl<ihb2015001/ihb2015001> ZDB-PUB-150717-7; (increased amount) WT + MO2-vhl ZDB-PUB-170607-11; 9 more
- fshr: (biological sex) fshr<umo3/umo3> ZDB-PUB-150521-1
- kdm6a: (anterior-posterior axis shortened) WT + MO2-kdm6a ZDB-PUB-150819-11
- ift56: (curved) AB + MO1-ift56 ZDB-PUB-120702-38; (curved) AB + MO2-ift56 ZDB-PUB-120702-38; (decreased length) AB + MO2-ift56 ZDB-PUB-120702-38; 1 more
- rbfox1: (decreased amount) rbfox1<sa15940/sa15940> (TL) ZDB-PUB-240221-3; (decreased amount) rbfox1<sa15940/+> (TL) ZDB-PUB-240221-3
- tcp1: (bent) tcp1<hi491Tg> ZDB-PUB-060503-2; (bent) tcp1<hi1907Tg> ZDB-PUB-060503-2; (bent) tcp1<hi3564Tg> ZDB-PUB-060503-2
- mybl2b: (ploidy) mybl2b<cz226/cz226> (WIK) ZDB-PUB-050913-4; (apoptotic) WT + MO1-mybl2b + MO2-mybl2b ZDB-PUB-050913-4; (apoptotic) mybl2b<cz226/cz226> (WIK) ZDB-PUB-050913-4; 2 more
- valopb: (viability) RW + CRISPR1-valopb + CRISPR2-valopb ZDB-PUB-161030-7
- diaph2: (decreased length) WT + MO1-diaph2 ZDB-PUB-121206-29
- rdy: (shape) rdy<m369> (AB) ZDB-PUB-060503-2
- foxr1: (necrotic) foxr1<zf3008/+>; inr10Tg/+ ZDB-PUB-180830-7
- valopa: (viability) RW + CRISPR2-valopa + CRISPR3-valopa ZDB-PUB-161030-7
- kcnh1a: (dead) AB/TU + MO3-kcnh1a ZDB-PUB-120830-39; (dead) AB/TU + MO2-kcnh1a ZDB-PUB-120830-39; (dead) AB/TU + MO1-kcnh1a ZDB-PUB-120830-39
- tp73: (edematous) WT + MO1-tp73 + MO2-tp73 ZDB-PUB-080422-7
- ruvbl1 (RuvB-like AAA ATPase 1): (necrotic) ruvbl1<hi1055bTg/hi1055bTg> ZDB-PUB-040708-1; (absent) ruvbl1<hi1055bTg/hi1055bTg> (AB/TU) ZDB-PUB-171109-10; (decreased amount) ruvbl1<hi1055bTg/hi1055bTg> (AB/TU) ZDB-PUB-171109-10; 2 more
- zrsr2 (zinc finger (CCCH type), RNA-binding motif and serine/arginine rich 2): (dead) zrsr2<hg129/hg129> (NHGRI-1) ZDB-PUB-220924-21
- pwp2h: (dead) pwp2h<s450/s450> ZDB-PUB-130308-3
- zc4h2: (shape) zc4h2<hi2729bTg> ZDB-PUB-060503-2; (bent) zc4h2<hi2729bTg> ZDB-PUB-060503-2
- ddx46: (decreased amount) ddx46<hi2137Tg/hi2137Tg> ZDB-PUB-130605-3
- cdh5 (cadherin 5): (decreased amount) cdh5<bw306/bw306> ZDB-PUB-150920-6; (increased amount) cdh5<bw306/bw306> ZDB-PUB-150920-6; (decreased amount) WT + MO2-cdh5 ZDB-PUB-150920-6
- sufu: (decreased size) sufu<tm146d/tm146d> ZDB-PUB-970210-21; (dwarf-like) sufu<tm146d/tm146d> ZDB-PUB-060503-2; (decreased size) sufu<tm146d/tm146d> ZDB-PUB-050831-3; 1 more
- cdh6: (increased curvature) WT + MO3-cdh6 ZDB-PUB-110602-10; (increased curvature) WT + MO2-cdh6 ZDB-PUB-070303-8; (increased curvature) WT + MO1-cdh6 ZDB-PUB-070303-8; 3 more
- actl6a: (necrotic) actl6a<hi1072Tg/hi1072Tg> ZDB-PUB-040708-1
- fibpb: (decreased length) AB + MO1-fibpb ZDB-PUB-090204-7
- dnai4: (curved) WT + MO1-dnai4 ZDB-PUB-180731-13; (curved) WT + MO2-dnai4 ZDB-PUB-180731-13
- ppm1f: (circular) WT + MO1-ppm1f ZDB-PUB-090622-1; (apoptotic) WT + MO1-ppm1f ZDB-PUB-090622-1; (morphology) WT + MO1-ppm1f ZDB-PUB-090622-1
- scg5: (anterior-posterior axis curved) AB + MO1-scg5 ZDB-PUB-140821-3
- araf: (wholly dorsalized) TU + MO2-araf ZDB-PUB-130423-15; (wholly dorsalized) TU + MO1-araf + MO2-araf ZDB-PUB-130423-15; (dorsal region increased distribution) TU + MO1-araf + MO2-araf ZDB-PUB-150826-1; 2 more
- mib1: (medial-lateral axis has extra parts of type Rohon-Beard neuron) mib1<ta52b/ta52b> ZDB-PUB-970210-17; (anterior-posterior axis has extra parts of type Rohon-Beard neuron) mib1<ta52b/ta52b> ZDB-PUB-970210-17; (anterior-posterior axis has extra parts of type primary motor neuron) mib1<ta52b/ta52b> ZDB-PUB-970210-17; 11 more
- enpp1: (decreased length) enpp1<hu4581/hu4581> ZDB-PUB-140608-4; (phosphodiesterase I activity decreased occurrence) enpp1<hu4581/hu4581> ZDB-PUB-140608-4
- hps3: (decreased life span) WT + MO2-hps3 ZDB-PUB-191130-2
- rpgrip1l: (decreased length) WT + MO1-rpgrip1l ZDB-PUB-100105-2
- lamb1a (laminin subunit beta 1a): (decreased length) lamb1a<hi1113bTg/hi1113bTg> ZDB-PUB-070614-11; (curved dorsal) lamb1a<hi1113bTg/hi1113bTg> ZDB-PUB-070614-11; (viability) lamb1a<tl17b/tl17b> ZDB-PUB-970210-35; 27 more
- jag2b: (increased amount) WT + MO5-jag2b ZDB-PUB-160119-4
- dync2i2: (curved ventral) WT + MO1-dync2i2 ZDB-PUB-090601-13; (decreased length) WT + MO1-dync2i2 ZDB-PUB-090601-13
- pnpla2: (lipid increased amount) pnpla2<ecn8/ecn8> (AB) ZDB-PUB-210611-8; (oxygen metabolic process decreased magnitude) pnpla2<ecn8/ecn8> (AB) ZDB-PUB-210611-8; (elaidic acid increased amount) pnpla2<ecn8/ecn8> (AB) ZDB-PUB-210611-8; 10 more
- yy1a: (increased amount) WT + MO1-yy1a ZDB-PUB-160301-1; (spatial pattern) WT + MO1-yy1a ZDB-PUB-160301-1; (decreased distribution) WT + MO1-yy1a ZDB-PUB-160301-1; 3 more
- ints5: (decreased length) WT + MO1-ints5 + MO2-ints5 ZDB-PUB-090720-1
- pdgfra: (decreased amount) pdgfra<smh1300Gt/+> (TU) ZDB-PUB-170209-18; (medial region absent) pdgfra<smh1300Gt/smh1300Gt> (TU) ZDB-PUB-170209-18; (absent) pdgfra<smh1300Gt/smh1300Gt> (TU) ZDB-PUB-170209-18; 1 more
- cep164: (curved ventral) WT + MO1-cep164 + MO4-tp53 ZDB-PUB-120807-42; (edematous) WT + MO2-cep164 ZDB-PUB-141024-2; (decreased size) WT + MO2-cep164 ZDB-PUB-141024-2
- exosc8: (increased amount) exosc8<cu201/cu201> ZDB-PUB-200613-4; (decreased amount) exosc8<cu201/cu201> ZDB-PUB-200613-4; (malformed) rw0Tg + MO2-exosc8 ZDB-PUB-140706-19; 1 more
- atp6v1h: (increased amount) atp6v1h<la439/la439> ZDB-PUB-170206-6; (dead) atp6v1h<la439/la439> ZDB-PUB-170206-6; (low saturation) atp6v1h<hi923Tg/hi923Tg> ZDB-PUB-080826-21; 3 more
- stm: (morphology) stm<szu1/+> ZDB-PUB-180502-18; (morphology) stm<szu1/szu1> ZDB-PUB-180502-18
- tmc5: (anterior-posterior axis curved) AB + MO1-tmc5 ZDB-PUB-140821-3
- pknox1.1 (pbx/knotted 1 homeobox 1.1): (lacks all parts of type mandibular arch skeleton) WT + MO1-pknox1.1 ZDB-PUB-040109-2; (viability) WT + MO2-pknox1.1 ZDB-PUB-040109-2; (viability) WT + MO1-pknox1.1 ZDB-PUB-040109-2
- sptan1: (lethal (sensu genetics)) sptan1<st60/st60> ZDB-PUB-070303-44
- clasp1b: (viability) clasp1b<hi2820Tg/hi2820Tg> ZDB-PUB-040708-1; (bent) clasp1b<hi2820Tg> ZDB-PUB-060503-2; (shape) clasp1b<hi2820Tg> ZDB-PUB-060503-2
- klf9: (decreased amount) sd2Tg + MO1-klf9 ZDB-PUB-171004-6; (decreased amount) WT + MO1-klf9 ZDB-PUB-171004-6; (increased amount) klf9<mdi6Tg/mdi6Tg> (AB) ZDB-PUB-211026-11; 1 more
- irx4a: (dead) WT + MO5-irx4a ZDB-PUB-090106-31
- dzg: (curved ventral) dzg<m605> (AB) ZDB-PUB-990105-3; (shape) dzg<m605> (AB) ZDB-PUB-060503-2
- pbx4: (increased amount) pbx4<b557/b557> ZDB-PUB-200226-3; (decreased amount) pbx4<b557/b557> (AB) ZDB-PUB-181026-13
- setd2 (SET domain containing 2, histone lysine methyltransferase): (viability) setd2<rj33/rj33> ZDB-PUB-201023-8; (decreased length) setd2<rj33/rj33> ZDB-PUB-201023-8; (decreased weight) setd2<rj33/rj33> ZDB-PUB-201023-8; 3 more
- paics (phosphoribosylaminoimidazole carboxylase, phosphoribosylaminoimidazole succinocarboxamide synthetase): (decreased size) paics<hi2688Tg/hi2688Tg> ZDB-PUB-090706-19; (dead) paics<hi2688Tg/hi2688Tg> ZDB-PUB-090706-19
- per1b: (increased amount) per1b<sus001Tg/sus001Tg> ZDB-PUB-180223-19
- nfkb2: (cholesterol increased amount) WT + MO2-nfkb2 ZDB-PUB-180810-8
- ddb1: (dead) ddb1<m863/m863> ZDB-PUB-150801-8
- supt6h: (decreased pigmentation) supt6h<hi1621Tg/hi1621Tg> ZDB-PUB-040708-1; (shape) supt6h<m313/m313> (AB) ZDB-PUB-060503-2; (bent) supt6h<hi2505bTg> ZDB-PUB-060503-2; 2 more
- crbn: (decreased amount) NHGRI-1 + CRISPR5-crbn ZDB-PUB-210908-4; (decreased amount) NHGRI-1 + MO1-crbn ZDB-PUB-210908-4; (decreased amount) NHGRI-1 + CRISPR4-crbn ZDB-PUB-210908-4; 1 more
- nr1d1: (increased amount) nr1d1<sus010/sus010> ZDB-PUB-160514-12; (increased amount) nr1d1<sus010/sus010> ZDB-PUB-180223-19; (decreased amount) nr1d1<sus010/sus010> ZDB-PUB-160514-12
- borcs8: (decreased size) AB/TL + CRISPR1-borcs8 + CRISPR2-borcs8 + CRISPR3-borcs8 ZDB-PUB-231222-5; (increased curvature) AB/TL + CRISPR1-borcs8 + CRISPR2-borcs8 + CRISPR3-borcs8 ZDB-PUB-231222-5
- unm_tz227c: (bent) unm_tz227c<tz227c> ZDB-PUB-060503-2; (bent) unm_tz227c<tz227c/tz227c> ZDB-PUB-970210-11
- rdh12: (decreased amount) rdh12<zf3693/zf3693> ZDB-PUB-210828-37
- dync2h1: (decreased length) WT + MO1-dync2h1 ZDB-PUB-090601-13; (curved ventral) WT + MO1-dync2h1 ZDB-PUB-090601-13
- sack1fa: (decreased amount) fam83fa<fci402/fci402> (AB) ZDB-PUB-241023-3; (decreased amount) fam83fa<fci403/fci403> (AB) ZDB-PUB-241023-3; (decreased amount) fam83fa<fci401/fci401> (AB) ZDB-PUB-241023-3; 2 more
- tnni2a.4: (decreased mobility) tnni2a.4<sa58/sa58> ZDB-PUB-110124-2
- slc43a3a: (anterior-posterior axis curved) AB + MO1-slc43a3a ZDB-PUB-140821-3
- myh6: (viability) myh6<tw220a/tw220a> ZDB-PUB-970210-25; (lethal (sensu genetics)) myh6<tw220a/tw220a> ZDB-PUB-060503-2; (lethal (sensu genetics)) myh6<m229/m229> (AB) ZDB-PUB-060503-2; 1 more
- unm_tn223: (shape) unm_tn223<tn223> ZDB-PUB-060503-2
- ccdc28b (coiled-coil domain containing 28B): (anterior-posterior axis decreased length) WT + MO3-ccdc28b ZDB-PUB-180223-15; (anterior-posterior axis decreased length) WT + MO1-ccdc28b ZDB-PUB-051214-11; (anterior-posterior axis decreased length) WT + CRISPR1-ccdc28b + CRISPR2-ccdc28b ZDB-PUB-180223-15; 2 more
- h2az2b: (decreased length) WT + MO1-h2az2b ZDB-PUB-171104-2; (5-methylcytosine increased amount) WT + MO1-h2az2b ZDB-PUB-171104-2; (decreased life span) WT + MO1-h2az2b ZDB-PUB-171104-2; 2 more
- heg1: (decreased amount) heg1<nwc1/nwc1> ZDB-PUB-201120-147; (increased amount) heg1<nwc1/nwc1> ZDB-PUB-201120-147
- rab11fip5b: (decreased amount) rab11fip5b<co40/co40> ZDB-PUB-201002-158
- dpm1: (dead) AB + MO2-dpm1 ZDB-PUB-160614-13; (decreased amount) AB + MO2-dpm1 ZDB-PUB-160614-13
- arrb1: (decreased length) WT + MO1-arrb1 ZDB-PUB-091120-6; (necrotic) WT + MO1-arrb1 ZDB-PUB-091120-6; (decreased length) WT + MO1-arrb1 ZDB-PUB-150912-14; 1 more
- irs1 (insulin receptor substrate 1): (decreased amount) WT + MO2-irs1 ZDB-PUB-180202-7
- rab18a: (decreased size) WT + MO1-rab18a ZDB-PUB-110512-8; (decreased size) WT + MO2-rab18a ZDB-PUB-110512-8
- ybx1: (decreased life span) ybx1<sa42/sa42> ZDB-PUB-130919-1; (double-stranded DNA fragment decreased amount) ybx1<tsu3d5i/+> (TU) ZDB-PUB-180824-2; (increased amount) TU + MO2-ybx1 ZDB-PUB-180824-2; 6 more
- mcamb: (increased amount) TU + MO3-mcamb ZDB-PUB-140210-36; (ventral region increased distribution) TU + MO3-mcamb ZDB-PUB-140210-36; (ventral region increased amount) TU + MO3-mcamb ZDB-PUB-140210-36; 4 more
- atp1b1a: (lethal (sensu genetics)) atp1b1a<m14/m14> (AB) ZDB-PUB-080327-1
- bmp4: (postero-ventral region morphology) bmp4<st72/st72> ZDB-PUB-190425-19; (wholly dorsalized) WT + MO3-bmp4 ZDB-PUB-070409-7; (increased amount) bmp4<st72/st72> ZDB-PUB-190425-19; 2 more
- mecom: (anterior-posterior axis curved) WT + MO3-mecom + MO4-mecom ZDB-PUB-140127-13
- elovl1b: (anterior-posterior axis increased curvature) WT + MO2-elovl1b ZDB-PUB-160415-3; (anterior-posterior axis increased curvature) WT + MO1-elovl1b ZDB-PUB-160415-3
- eef1a1l1 (eukaryotic translation elongation factor 1 alpha 1, like 1): (necrotic) eef1a1l1<hi1116bTg/hi1116bTg> ZDB-PUB-040708-1
- aldh3a1: (asparagine decreased amount) aldh3a1<zf3260/zf3260> ZDB-PUB-201002-181; (glucose increased amount) aldh3a1<zf3260/zf3260> ZDB-PUB-201002-181; (methionine decreased amount) aldh3a1<zf3260/zf3260> ZDB-PUB-201002-181; 5 more
- mia2: (decreased length) mia2<mw91/mw91> ZDB-PUB-210114-16; (decreased amount) mia2<mw91/mw91> ZDB-PUB-210114-16; (decreased life span) mia2<mw91/mw91> ZDB-PUB-210114-16; 1 more
- ift81: (bent) ift81<hi409Tg> ZDB-PUB-060503-2; (curved ventral) ift81<hi409Tg/hi409Tg> ZDB-PUB-040708-1; (decreased length) WT + MO1-ift81 ZDB-PUB-180807-9; 1 more
- foxc1b: (increased amount) foxc1b<ua1018/ua1018> (AB) ZDB-PUB-220728-10
- meis2b (Meis homeobox 2b): (curvature) zf13Tg + MO2-meis2b ZDB-PUB-120928-16
- map3k12: (decreased length) map3k12<la231/la231> (AB) ZDB-PUB-220716-10
- leg1.1: (increased amount) leg1.1<zju6/zju6> ZDB-PUB-160224-7; (decreased life span) leg1.1<zju6/zju6> ZDB-PUB-160224-7
- sema6bb (sema domain, transmembrane domain (TM), and cytoplasmic domain, (semaphorin) 6Bb): (apoptotic process increased occurrence) WT + CRISPR8-sema6bb + CRISPR9-sema6bb ZDB-PUB-200403-65
- grhl3: (decreased amount) grhl3<ltu1/ltu1> ZDB-PUB-191108-3; (dead) grhl3<ltu1/ltu1> (TU) ZDB-PUB-171216-5; (anterior-posterior axis decreased length) TU + MO2-grhl3 ZDB-PUB-171216-5; 2 more
- arl4aa: (increased amount) WT + MO1-arl4aa ZDB-PUB-200403-200; (decreased amount) WT + MO1-arl4aa ZDB-PUB-200403-200; (decreased fecundity) arl4aa<hku1/+> ZDB-PUB-200403-200
- mid1ip1l: (morphology) mid1ip1l<uw39/uw39> ZDB-PUB-160312-8; (morphology) mid1ip1l<t9792/t9792>; e114Tg ZDB-PUB-160312-8; (morphology) mid1ip1l<t9792/t9792> ZDB-PUB-160312-8; 1 more
- bmper (BMP binding endothelial regulator): (wholly dorsalized) WT + MO3-bmper ZDB-PUB-101011-38
- rnu12: (disorganized) WT + MO1-rnu12 ZDB-PUB-071125-18
- pole2: (viability) pole2<hi783Tg/hi783Tg> ZDB-PUB-040708-1
- tet1: (decreased amount) tet1<ihb2017/ihb2017> (AB) ZDB-PUB-171017-1; (decreased amount) tet1<ihb2018/ihb2018> (AB) ZDB-PUB-171017-1
- oprm1: (decreased amount) AB + MO1-oprm1 ZDB-PUB-160308-9
- dsc2l: (anterior-posterior axis decreased length) TL + MO4-dsc2l ZDB-PUB-120117-1; (dead) TL + MO4-dsc2l ZDB-PUB-120117-1
- unm_m572: (shape) unm_m572<m572> (AB) ZDB-PUB-060503-2
- ahcyl1: (wholly ventralized) WT + MO2-ahcyl1 ZDB-PUB-060616-32; (increased curvature) WT + MO1-ahcyl1 ZDB-PUB-060616-32; (increased curvature) WT + MO2-ahcyl1 ZDB-PUB-060616-32; 1 more
- lrp6: (decreased length) AB + MO2-lrp6 ZDB-PUB-170930-4; (wholly ventralized) AB + MO2-lrp6 ZDB-PUB-120412-7; (curved) AB + MO2-lrp6 ZDB-PUB-170930-4; 1 more
- hps1: (decreased pigmentation) AB + CRISPR2-hps1 ZDB-PUB-250327-18; (Melanin decreased amount) AB + CRISPR2-hps1 ZDB-PUB-250327-18; (decreased life span) WT + MO2-hps1 ZDB-PUB-191130-2; 1 more
- skm: (degenerate) skm<m88/m88> (AB) ZDB-PUB-970210-18
- irf8: (decreased life span) WT + MO1-irf8 ZDB-PUB-140601-3; (lacks all parts of type macrophage) WT + MO1-irf8 ZDB-PUB-140130-1
- cd164 (CD164 molecule, sialomucin): (increased curvature) AB + MO1-cd164 ZDB-PUB-120928-8
- unm_tt215: (decreased mobility) unm_tt215<tt215/tt215> ZDB-PUB-970210-34; (viability) unm_tt215<tt215/tt215> ZDB-PUB-970210-34
- mir210: (increased amount) mir210<nju49/nju49> ZDB-PUB-181230-12
- snrpf: (necrotic) snrpf<hi3808Tg/hi3808Tg> ZDB-PUB-040708-1; (viability) snrpf<hi3808Tg/hi3808Tg> ZDB-PUB-040708-1
- arf1: (decreased length) WT + MO2-arf1 ZDB-PUB-090330-11
- ptk7b: (anterior-posterior axis decreased length) AB + MO1-ptk7b ZDB-PUB-100929-24; (medial-lateral axis increased width) AB + MO1-ptk7b ZDB-PUB-100929-24
- ift80: (curved ventral) WT + MO1-ift80 ZDB-PUB-131119-25
- nfe2l2a: (increased amount) nfe2l2a<dw213/dw213> (EKW) ZDB-PUB-191223-7; (increased amount) nfe2l2a<dw214a/dw214a> (EKW) ZDB-PUB-191223-7; (increased amount) nfe2l2a<sib5/sib5> (AB) ZDB-PUB-191011-28; 11 more
- rab25a: (decreased amount) rab25a<uot10/uot10> ZDB-PUB-210324-8; (increased amount) rab25a<uot10/uot10> ZDB-PUB-210324-8; (decreased amount) rab25a<uot9/uot9> ZDB-PUB-210324-8; 1 more
- srgap3: (anterior-posterior axis increased curvature) AB/TL + MO1-srgap3 ZDB-PUB-190517-5
- pls3: (anterior-posterior axis decreased length) zf195Tg + MO2-pls3 ZDB-PUB-131107-1; (lethal (sensu genetics)) WT + MO1-pls3 ZDB-PUB-080429-13; (decreased length) WT + MO2-pls3 ZDB-PUB-210515-12
- ppargc1a: (decreased amount) WT + MO6-ppargc1a ZDB-PUB-190422-21
- cdh23 (cadherin related 23): (circling) cdh23<tz300/tz300> ZDB-PUB-970210-34; (decreased behavioural activity) cdh23<tz300/tz300> ZDB-PUB-970210-34; (unbalanced) cdh23<tz300/tz300> ZDB-PUB-970210-34; 19 more
- zbtb7b: (viability) AB/TU + CRISPR1-zbtb7b + CRISPR2-zbtb7b ZDB-PUB-210519-7; (viability) AB/TU + MO1-zbtb7b ZDB-PUB-210519-7
- tbpl2: (necrotic) WT + MO1-tbpl2 ZDB-PUB-071210-9
- coil: (cell apoptotic) WT + MO1-coil ZDB-PUB-100408-9; (cell dead) WT + MO1-coil ZDB-PUB-100408-9
- eepd1: (morphology) AB/TU + MO2-eepd1 ZDB-PUB-160224-9; (dead) AB/TU + MO2-eepd1 ZDB-PUB-160224-9
- scinla: (ventralized) WT + MO1-scinla ZDB-PUB-030319-11; (decreased size) WT + MO1-scinla ZDB-PUB-030319-11
- dnajb6a: (decreased mobility) WT + MO1-dnajb6a ZDB-PUB-150414-8
- capn3b: (absent) capn3b<zju20/zju20> ZDB-PUB-190219-8; (increased amount) capn3b<zju20/zju20> ZDB-PUB-190219-8; (absent) capn3b<zju20/zju20> (AB) ZDB-PUB-200627-4; 1 more
- pos: (decreased length) pos<m485/m485> (AB) ZDB-PUB-970210-31
- mmp14b: (decreased amount) mmp14b<zf2195/zf2195> (AB) ZDB-PUB-180510-9; (decreased length) WT + MO2-mmp14b ZDB-PUB-080422-11
- unm_m130: (shape) unm_m130<m130> (AB) ZDB-PUB-060503-2
- scube3: (increased amount) scube3<as405/as405> (AB) ZDB-PUB-210401-11; (decreased amount) scube3<as405/as405> (AB) ZDB-PUB-210401-11
- eed: (viability) eed<ul4/ul4> (TU) ZDB-PUB-211129-62; (dead) eed<ul4/ul4> (TU) ZDB-PUB-211129-62; (decreased amount) eed<ul4/ul4> (TU) ZDB-PUB-211129-62; 3 more
- agtpbp1: (curved ventral) AB + MO1-agtpbp1 ZDB-PUB-130918-12
- pacsin1b: (increased curvature) AB + MO2-pacsin1b ZDB-PUB-121206-35; (increased curvature) AB + MO3-pacsin1b ZDB-PUB-121206-35
- kif6 (kinesin family member 6): (dorsal-ventral axis curved) kif6<gw326/gw326> ZDB-PUB-141007-7; (dorsal-ventral axis curved) kif6<gw328/gw328> ZDB-PUB-141007-7; (anterior-posterior axis curved ventral) kif6<gw328/gw328> ZDB-PUB-141007-7; 11 more
- gid8b: (dorsal region decreased distribution) AB + MO1-gid8b ZDB-PUB-170823-5; (ventralized) AB + MO1-gid8b ZDB-PUB-170823-5; (ventral region increased distribution) AB + MO1-gid8b ZDB-PUB-170823-5
- ban: (lethal (sensu genetics)) ban<tf221/tf221> ZDB-PUB-060503-2; (shape) ban<tf221/tf221> ZDB-PUB-060503-2
- admp: (decreased length) WT + MO1-admp ZDB-PUB-011203-1; (decreased amount) pt510Tg + MO2-admp ZDB-PUB-200221-16; (morphology) WT + MO2-admp ZDB-PUB-011217-13; 4 more
- rgs3a: (decreased length) WT + MO1-rgs3a ZDB-PUB-100719-56
- mfap4.2: (decreased amount) mfap4.2<imb5/imb5> ZDB-PUB-200719-10
- pdgfaa: (decreased amount) WT + MO2-pdgfaa ZDB-PUB-180722-24
- unm_tft85: (dead) unm_tft85<tft85/tft85> (AB) ZDB-PUB-110119-23
- mipb (major intrinsic protein of lens fiber b): (decreased amount) mipb<zf4068/zf4068> (TU) ZDB-PUB-230628-49
- usp24: (necrotic) WT + MO1-usp24 ZDB-PUB-100105-30; (decreased size) WT + MO1-usp24 ZDB-PUB-100105-30
- gon4lb: (increased amount) gon4lb<tu24/tu24> ZDB-PUB-100105-1; (site of double-strand break increased amount) gon4lb<tu24/tu24> ZDB-PUB-100105-1; (viability) gon4lb<sq3/sq3> ZDB-PUB-070330-17; 15 more
- wdr5: (curved) wdr5<zju131/zju131> (TU) ZDB-PUB-190405-14
- apa: (decreased length) apa<m364/m364> (AB) ZDB-PUB-970210-31
- zgc:112052: (dead) AB + MO1-zgc:112052 ZDB-PUB-210112-5; (decreased life span) AB + MO1-zgc:112052 ZDB-PUB-210112-5
- foxd3: (lacks all parts of type sympathetic nervous system neuron) foxd3<zdf10/zdf10> ZDB-PUB-090518-13; (quality) foxd3<m188> (AB) ZDB-PUB-060503-2; (lacks all parts of type dorsal root ganglion neuron) foxd3<zdf10/zdf10> ZDB-PUB-090518-13
- strada (STE20 related adaptor alpha): (viability) strada<s3036/s3036> ZDB-PUB-210605-3
- pcf11: (viability) pcf11<vbc8/vbc8> ZDB-PUB-190302-2
- nrxn2a: (decreased weight) nrxn2a<ns15/ns15> ZDB-PUB-201208-31; (decreased length) nrxn2a<ns15/ns15> ZDB-PUB-201208-31; (absent) nrxn2a<ns15/ns15> ZDB-PUB-201208-31; 2 more
- ebna1bp2: (decreased pigmentation) ebna1bp2<hi3625aTg/hi3625aTg> ZDB-PUB-040708-1; (shape) ebna1bp2<hi3625aTg> ZDB-PUB-060503-2; (viability) ebna1bp2<hi3625aTg/hi3625aTg> ZDB-PUB-040708-1
- akr1a1a: (glucose increased amount) akr1a1a<zf3750/zf3750>; y1Tg ZDB-PUB-210720-7; (decreased amount) akr1a1a<zf3750/zf3750>; y1Tg ZDB-PUB-210720-7; (NADP+ biosynthetic process decreased process quality) akr1a1a<zf3750/zf3750>; y1Tg ZDB-PUB-210720-7; 2 more
- hmgb1a: (decreased size) WT + MO3-hmgb1a ZDB-PUB-110518-55; (immobile) WT + MO4-hmgb1a ZDB-PUB-110518-55; (decreased size) WT + MO4-hmgb1a ZDB-PUB-110518-55; 3 more
- pappaa: (decreased life span) pappaa<p170/p170> ZDB-PUB-150311-3; (decreased amount) pappaa<p170/p170> ZDB-PUB-210428-15
- kmt2a (lysine methyltransferase 2A): (curved) WT + MO3-kmt2a ZDB-PUB-110803-6; (curved) WT + MO1-kmt2a ZDB-PUB-110803-6; (dead) WT + MO1-kmt2a ZDB-PUB-110803-6; 2 more
- dstyk: (decreased length) dstyk<cq75/cq75> (AB) ZDB-PUB-200128-2; (decreased length) dstyk<zf3306/zf3306> (AB) ZDB-PUB-200128-2; (decreased amount) dstyk<cq75/cq75> (AB) ZDB-PUB-200128-2; 7 more
- kcng4b: (decreased amount) kcng4b<sq300Gt/+> ZDB-PUB-161013-4; (absent) kcng4b<sq300Gt/sq300Gt> ZDB-PUB-161013-4
- cavin1b: (decreased length) cavin1b<uq7rp/uq7rp> ZDB-PUB-170627-11; (curved ventral) WT + MO2-cavin1b ZDB-PUB-080209-9; (increased curvature) WT + MO2-cavin1b ZDB-PUB-080209-9; 3 more
- cav3: (decreased amount) WT + MO1-cav3 ZDB-PUB-110408-1
- lnc.cnib1: (decreased length) lnc.cnib1<zf3098/+> ZDB-PUB-190528-12; (decreased length) lnc.cnib1<zf3099/+> ZDB-PUB-190528-12; (dead) lnc.cnib1<zf3098/zf3098> ZDB-PUB-190528-12; 4 more
- dok2: (hemoglobin decreased amount) WT + MO1-dok2 ZDB-PUB-171222-7; (decreased amount) WT + MO1-dok2 ZDB-PUB-171222-7

Phenotype: whole organism
Anatomical structure that is an individual member of Danio rerio.
Identifier: ZFA:0001094
Synonyms: multi-cellular organism
Parent terms: is a anatomical structure
Child terms with annotated genes: male organism (192); female organism (191); compound organ (5034); embryonic structure (906); organism subdivision (4720); anatomical system (6111); portion of organism substance (709); cell (3146)
